GO0008210 estrogen metabolic process
Mus musculus, miEAA, miRWalk GO mature

microRNAs (7):
- mmu-miR-219a-5p
- mmu-miR-340-5p
- mmu-miR-181a-5p
- mmu-miR-30e-5p
- mmu-miR-7b-5p
- mmu-miR-362-5p
- mmu-miR-223-3p
